# sphingomyelin phosphodiesterase activator activity

Organism: Xenopus tropicalis
Source: Gene Ontology annotations
Aspect: molecular function
Evidence codes: IBA biological aspect of ancestor

Binds to and increases the activity of the enzyme sphingomyelin phosphodiesterase.

Genes annotated directly (1):
- nsmaf (neutral sphingomyelinase activation associated factor): enables, IBA

Identifier: GO:0016230
Synonyms: neutral sphingomyelinase activator
Parent terms: is a lipase activator activity
